# stress response to cadmium ion

Organism: Arabidopsis thaliana
Source: Gene Ontology annotations
Aspect: biological process
Evidence codes: IMP mutant phenotype

Any process that results in a change in state or activity of a cell or an organism (in terms of movement, secretion, enzyme production, gene expression, etc.) as a result of a disturbance in organismal or cellular homeostasis caused by a cadmium ion stimulus.

Genes annotated directly (4):
- WRKY13 (WRKY DNA-binding protein 13): acts upstream of or within, IMP PMID:32179630
- D-CDES (D-cysteine desulfhydrase): acts upstream of or within, IMP PMID:32179630
- DES1 (L-cysteine desulfhydrase 1): acts upstream of or within, IMP PMID:19955263
- AT3G01870 (hypothetical protein (DUF946)): acts upstream of or within, IMP PMID:39067296

Further genes annotated to more specific terms (11):
HIPP21, MYB49, AT3G10890, HIPP22, HIPP20, CDT1, HMA3, AT1G02260, MYB72, CAD1, PCS2

Identifier: GO:1990170
Synonyms: response to cadmium ion stress
Parent terms: is a response to cadmium ion; is a stress response to metal ion
Child terms with annotated genes: detoxification of cadmium ion (11)
